# positive regulation of thyroid-stimulating hormone secretion (GO:2000614)

Organism: Mus musculus
Source: miEAA, GO Annotations indirect mature

microRNAs (12):
mmu-miR-138-5p, mmu-miR-146b-5p, mmu-miR-195a-5p, mmu-miR-199a-5p, mmu-miR-200a-3p, mmu-miR-204-5p, mmu-miR-217-5p, mmu-miR-22-3p, mmu-miR-29b-3p, mmu-miR-34a-5p, mmu-miR-7b-5p, mmu-miR-9-5p
